Organism: Homo sapiens
Source: Enrichr library Orphanet Augmented 2021
Set type: genes associated with a disease
Resource: http://www.orphadata.org/

Genes (102):
ABCA7, ACAP1, AKNA, ANKRD13D, ANKZF1, ANTXRLP1, AP000347, AP1G2, ARHGAP30, ARHGAP45, ARHGAP9, ARHGEF1, ARRB2, ARRDC5, ATG16L2, C16orf54, CARD8, CCDC88B, CD247, CD37, CD3G, CD5, CD6, CLEC2D, CLK3,
CORO1A, CTC1, CXorf65, CYTH1, CYTH4, DENND4B, DNAH1, DNHD1, DPEP2, EZH1, FCRL1, FCRL3, FGD3, FMNL1, GPR174, GVINP1, IKZF3, IL12RB1, INPP4A, ITGAL, ITK, JAK3, KANSL1, KIF21B, LAX1,
LMBR1L, LTB, LY9, MAP4K1, MYO1F, MYO1G, NCR3, NIBAN3, NLRC3, NLRP6, P2RY10, P2RY8, PARP15, PATL2, PHF12, PHYKPL, PLEKHM1P1, POLM, PSTPIP1, PVRIG, PYHIN1, RASAL3, RBM33, RGL4, S1PR4,
SCML4, SEC31B, SEMA4D, SEPTIN1, SFI1, SLAMF6, SSH2, STK4, STN1, TBC1D10C, TESPA1, TIGIT, TMC8, TRAF3IP3, TRBV19, TTC24, TUBGCP6, TXK, UBASH3A, WAS, ZAP70, ZBP1, ZC3H12D, ZNF101, ZNF276,
ZNF335, ZNF831

Gene list: Coats plus syndrome ORPHA:313838
